Gene set: regulation of lens fiber cell differentiation
Species: Homo sapiens
Database: Harmonizome dataset GO Biological Process Annotations 2025
Link: http://amigo.geneontology.org/amigo/term/GO:1902746
Set type: biological process
Association: gene-biological process associations from curated gene annotations
Measurement: association by literature curation

Genes (7):
- FGF13 (fibroblast growth factor 13)
- FOXE3 (forkhead box E3)
- SPRED1 (sprouty related EVH1 domain containing 1)
- SPRED2 (sprouty related EVH1 domain containing 2)
- SPRED3 (sprouty related EVH1 domain containing 3)
- SPRY1 (sprouty RTK signaling antagonist 1)
- SPRY2 (sprouty RTK signaling antagonist 2)
